Organism: Homo sapiens
Source: miEAA, GO Annotations indirect mature

microRNAs (77):
- hsa-miR-106b-5p
- hsa-miR-1226-3p
- hsa-miR-1249-5p
- hsa-miR-130a-3p
- hsa-miR-130b-3p
- hsa-miR-1468-3p
- hsa-miR-149-3p
- hsa-miR-18a-3p
- hsa-miR-1910-3p
- hsa-miR-1972
- hsa-miR-19a-3p
- hsa-miR-19b-3p
- hsa-miR-2276-5p
- hsa-miR-301a-3p
- hsa-miR-301b-3p
- hsa-miR-3065-3p
- hsa-miR-3173-5p
- hsa-miR-3179
- hsa-miR-3180
- hsa-miR-3180-3p
- hsa-miR-3196
- hsa-miR-3202
- hsa-miR-335-5p
- hsa-miR-338-3p
- hsa-miR-3666
- hsa-miR-3714
- hsa-miR-3936
- hsa-miR-3960
- hsa-miR-4281
- hsa-miR-4290
- hsa-miR-4295
- hsa-miR-4467
- hsa-miR-4476
- hsa-miR-4510
- hsa-miR-4530
- hsa-miR-454-3p
- hsa-miR-4632-3p
- hsa-miR-4650-5p
- hsa-miR-4671-3p
- hsa-miR-4707-3p
- hsa-miR-4708-3p
- hsa-miR-4728-5p
- hsa-miR-500b-3p
- hsa-miR-548aj-5p
- hsa-miR-548aw
- hsa-miR-548f-5p
- hsa-miR-548g-5p
- hsa-miR-548x-5p
- hsa-miR-5587-3p
- hsa-miR-5702
- hsa-miR-6090
- hsa-miR-6127
- hsa-miR-6129
- hsa-miR-6130
- hsa-miR-6133
- hsa-miR-615-5p
- hsa-miR-6511a-5p
- hsa-miR-6752-3p
- hsa-miR-6755-5p
- hsa-miR-6770-3p
- hsa-miR-6777-5p
- hsa-miR-6783-5p
- hsa-miR-6785-5p
- hsa-miR-6797-5p
- hsa-miR-6798-5p
- hsa-miR-6799-3p
- hsa-miR-6816-5p
- hsa-miR-6820-5p
- hsa-miR-6825-5p
- hsa-miR-6871-3p
- hsa-miR-6876-5p
- hsa-miR-6883-5p
- hsa-miR-6889-5p
- hsa-miR-7108-3p
- hsa-miR-8072
- hsa-miR-885-3p
- hsa-miR-937-5p

microRNA set: negative regulation of NK T cell proliferation (GO:0051141)
